regulation of plasma membrane organization (GO:1903729)
Mus musculus, miEAA, GO Annotations indirect mature

microRNAs (11):
mmu-miR-297b-3p, mmu-miR-323-3p, mmu-miR-345-3p, mmu-miR-411-5p, mmu-miR-466a-3p, mmu-miR-466d-3p, mmu-miR-466e-3p, mmu-miR-466n-3p, mmu-miR-467g, mmu-miR-669f-3p, mmu-miR-669m-3p
